xenobiotic detoxification by transmembrane export across the plasma membrane
Mus musculus, Gene Ontology annotations

A process that reduces or removes the toxicity of a xenobiotic by exporting it outside the cell.

Identifier: GO:1990961
Parent terms: is a xenobiotic export from cell; is a export across plasma membrane; part of detoxification
Aspect: biological process
Evidence codes: IBA biological aspect of ancestor; IDA direct assay; IEA electronic annotation; IMP mutant phenotype; ISO sequence orthology; ISS sequence or structural similarity

Genes annotated directly (12):
- Abcb1a (ATP-binding cassette, sub-family B member 1A): acts upstream of or within, IDA PMID:11741934 | involved in, ISO
- Abcb1b (ATP-binding cassette, sub-family B member 1B): involved in, ISO
- Abcc1 (ATP-binding cassette, sub-family C member 1): involved in, ISO; IEA
- Abcc2 (ATP-binding cassette, sub-family C member 2): acts upstream of or within, IDA (occurs in renal tubule) PMID:20060011; IMP (occurs in renal tubule) PMID:20060011 | involved in, ISO
- Abcg2 (ATP binding cassette subfamily G member 2 (Junior blood group)): involved in, ISO
- Abcg3 (ATP binding cassette subfamily G member 3): involved in, ISO
- Oscp1 (organic solute carrier partner 1): involved in, IEA; ISO
- Ralbp1 (ralA binding protein 1): involved in, IEA; ISO
- Slc17a3 (solute carrier family 17 (sodium phosphate), member 3): involved in, ISS; ISO
- Slc47a1 (solute carrier family 47, member 1): involved in, IEA
- Slc47a2 (solute carrier family 47, member 2): involved in, IEA
- Slc67a1 (solute carrier family 67 member 1): involved in, IBA; ISO
